Transcription factor: HOXD1 (homeobox D1)
Species: Homo sapiens
Database: ChEA3 tissue library, lymphatic
Content: genes co-expressed with the factor in samples of this tissue

Co-expressed genes (300):
AADACP1, CDH5, TPM4, GPRC5B, NYAP1, RAI14, JCAD, TBX1, CACNG6, ADGRL4, PODXL, MFAP2, APP, TCF15, PRSS23, S100A16, DDAH1, MYCT1, HOXB8, NHSL1, EHD2, NRARP, CDK2AP1, MSANTD3, CLDN11,
CPNE2, PDGFB, EPHB2, CLEC14A, LIMS1, ENKUR, PRRG1, ARHGAP21, APLP2, C8orf48, VAMP3, CRIM1, ROBO4, BCAR1, PCDHGA11, LOX, CALU, AFAP1, CD9, ASAP2, FAM171A1, CDH13, FBXL7, TUBB6, PCDHGB7,
HOXD3, GNG12, KCTD8, DNAJB4, ANXA2, RBMS2, TULP3, CCNYL1, PLXNA2, SLC4A11, CAV2, ARHGEF28, IGF2BP2, VKORC1L1, ERG, MCFD2, WWTR1, CTD-2135J3.4, NOVA2, PXDN, ITGA6, EFEMP1, PRXL2A, TM4SF1, ALPK3,
ARSJ, POLR3G, PTPN14, EDN1, MANSC1, MARCKS, SORBS2, TEAD2, SCN5A, TUBB2BP1, PTX3, PURG, PSMD4P1, HOXD10, RP11-322E11.6, RPSAP52, PEAR1, JUP, PVR, CTNND1, HES2, NID1, NXN, TJP1, BMP4,
RHOJ, HHIP, HOXA2, ECSCR, PEA15, TM4SF18, PECAM1, LIMS3, MYOF, CAV1, NRP2, ANGPT2, DIPK2B, KIF3C, TGFB2, CDC42BPA, RP11-386G11.11, PDPN, RP11-174O3.1, TSPAN18, SLC30A3, PTTG1IP, PROCR, B4GALT5, FLRT2,
RP11-212D19.4, FBLIM1, ANXA2P1, TMEM88, TACSTD2, ZNF618, FJX1, GNG11, NT5E, LAMA4, NLN, SMURF2, STATH, CNN3, LRRC8A, THSD4, YES1, PLBD2, WWC2, ZNF185, BACE2, DAG1, ARAP3, GLCE, HOXD9,
LAMP3, ULBP3, TBX18, CIMAP1D, AKAP12, ASAP1, HMGA1P1, AWAT2, PALM2AKAP2, PARVA, BMP6, SH3D19, GPR4, ANKRD1, AC009065.1, OTOF, RPL6P27, TIPE3, RP11-101E5.7, TMX2P1, CFAP161, FTH1P15, GS1-184P14.2, RP13-444K19.1, HSP90AB2P,
CFAP58, CTDSPL, AC009336.19, SGIP1, TGFBR2, CRACD, UACA, COL13A1, FKBP9, PSMD12P1, MFRP, SNRPEP4, STK32B, CD59, SEPTIN10, SHB, COX6A1P2, SLC35E4, FABP5P7, RPSAP73, RPL13AP5, NRG3, GNAI2, CAVIN1, AC108463.2,
FRMD6, RP11-403B2.10, ATP6V1G3, ELAPOR2, ANO4, HTR1B, ANXA5, RPL36AP41, NECTIN3, SPIRE1, ITGA2, SERTM1, JAG1, EXOC6, BMX, FGD5, HSPG2, FOXC2, MRPL50P2, RPL37P6, COX20P1, CTNNA1, FKBP1C, SUMO1P4, CYB5R3,
VN1R110P, SOX18, TEX2, BMPR2, NHSL2, SHE, PDIA5, SHISA4, SEC31A, KLHL4, MEX3A, KIF1C, RASSF8, MCAM, CHCHD4P4, SCHIP1, MYZAP, CKAP4, COL4A1, IQCK, LRCH2, PPP1R13L, BNC1, RPS26P6, MAP7D3,
WFS1, RP3-399J4.2, GBX2, ATF6, VANGL1, ZC3H7B, ANO10, RBFOX2, CLIC4, ZFYVE9, PLSCR4, RP11-760D2.7, DAB2, RP11-1012A1.7, MTUS1, PCDHGA2, RP11-564C24.1, KIF17, LRRC71, EPAS1, MAP1B, MYLK2, HERC2P7, NACAD, CAMSAP2,
LAMC1, CLIP3, P4HA3, TPD52L2, MID1, TFPI, PPFIBP1, WNK4, ST6GALNAC3, VAT1, SETP12, DPY19L1, ZNF521, ANKRD33, SPNS2, KHSRPP1, PTPRF, EHD4, NID2, ESX1, ARHGAP29, RPL36AP55, DKK3, SEMA6B, UBE2SP1
